Organism: Bos taurus
Source: Gene Ontology annotations
Aspect: biological process
Evidence codes: IEA electronic annotation; ISS sequence or structural similarity

Genes annotated directly (2):
- DOCK2 (dedicator of cytokinesis 2): involved in, IEA
- PYCARD (PYD and CARD domain containing): involved in, IEA; ISS

GO term: myeloid dendritic cell activation involved in immune response
The change in morphology and behavior of a myeloid dendritic cell resulting from exposure to a cytokine, chemokine, cellular ligand, or soluble factor, leading to the initiation or perpetuation of an immune response.
Identifier: GO:0002277
Parent terms: is a myeloid dendritic cell activation; is a myeloid cell activation involved in immune response
